# positive regulation of ecdysteroid secretion

Organism: Drosophila melanogaster
Source: Gene Ontology annotations
Aspect: biological process
Evidence codes: IMP mutant phenotype

Any process that activates or increases the frequency, rate or extent of the regulated release of ecdysteroid.

Genes annotated directly (1):
- Itpr (Inositol 1,4,5,-trisphosphate receptor): involved in, IMP PMID:26544939

Identifier: GO:0046000
Synonyms: up regulation of ecdysteroid secretion; up-regulation of ecdysteroid secretion; upregulation of ecdysteroid secretion
Parent terms: is a regulation of ecdysteroid secretion; is a positive regulation of steroid hormone secretion
Regulates: positively regulates ecdysteroid secretion
